Organism: Sus scrofa
Source: Gene Ontology annotations
Aspect: biological process
Evidence codes: IBA biological aspect of ancestor; IEA electronic annotation

Genes annotated directly (2):
- SLA-DMA (swine leukocyte antigen complex, class II, DM alpha): involved in, IEA
- SLA-DMB (swine leukocyte antigen complex, class II, DM beta): involved in, IEA

Genes annotated directly: involved in, IBA (6):
- B2M (beta-2-microglobulin)
- HLA-DOB
- P15980
- P15981
- P15983
- SLA-DQB1 (swine leukocyte antigen complex, class II, DQ beta 1)

GO term: peptide antigen assembly with MHC class II protein complex
The binding of a peptide to the antigen binding groove of an MHC class II protein complex.
Identifier: GO:0002503
Parent terms: is a peptide antigen assembly with MHC protein complex; part of MHC class II protein complex assembly; part of antigen processing and presentation of peptide antigen via MHC class II
